Organism: Canis lupus familiaris
Source: Gene Ontology annotations
Aspect: molecular function
Evidence codes: IBA biological aspect of ancestor; IEA electronic annotation

Genes annotated directly (2):
- FDPS (farnesyl diphosphate synthase): enables, IEA; IBA
- GGPS1 (geranylgeranyl diphosphate synthase 1): enables, IEA

GO term: dimethylallyltranstransferase activity
Catalysis of the reaction: dimethylallyl diphosphate + isopentenyl diphosphate = (2E)-geranyl diphosphate + diphosphate.
Identifier: GO:0004161
Synonyms: dimethylallyltransferase activity; geranyl diphosphate synthase activity
Parent terms: is a prenyl diphosphate synthase activity
